# mammary gland development (GO:0030879)

Organism: Homo sapiens
Source: miEAA, GO Annotations indirect mature

microRNAs (136):
hsa-miR-4330 hsa-miR-4789-3p hsa-miR-4707-5p hsa-miR-5196-3p hsa-miR-6893-5p hsa-miR-22-3p hsa-miR-338-5p hsa-miR-208a-5p hsa-miR-6819-5p hsa-miR-556-5p hsa-miR-6769a-5p hsa-miR-541-3p hsa-miR-20a-5p hsa-miR-4670-3p hsa-miR-208b-5p hsa-miR-125a-3p hsa-miR-608 hsa-miR-4524a-3p hsa-miR-198 hsa-miR-6737-5p hsa-miR-4651 hsa-miR-3140-3p hsa-miR-210-3p hsa-miR-6808-5p hsa-miR-5587-3p
hsa-miR-31-5p hsa-miR-766-5p hsa-miR-548ah-5p hsa-miR-4260 hsa-miR-192-5p hsa-miR-218-5p hsa-miR-1226-3p hsa-miR-17-5p hsa-miR-6867-5p hsa-miR-548ap-3p hsa-miR-3973 hsa-miR-20b-5p hsa-miR-4645-5p hsa-miR-5572 hsa-miR-147a hsa-miR-6855-5p hsa-miR-10a-5p hsa-miR-18a-3p hsa-miR-4514 hsa-miR-4796-3p hsa-miR-6774-3p hsa-miR-6763-3p hsa-miR-181b-5p hsa-miR-34c-5p hsa-miR-4748
hsa-miR-654-5p hsa-miR-574-5p hsa-miR-4443 hsa-miR-940 hsa-miR-3650 hsa-miR-6747-5p hsa-miR-4455 hsa-miR-6786-3p hsa-miR-3609 hsa-miR-29a-3p hsa-miR-5091 hsa-miR-548aa hsa-miR-4464 hsa-miR-670-3p hsa-miR-128-3p hsa-miR-1238-3p hsa-miR-6812-5p hsa-miR-4643 hsa-miR-4691-5p hsa-miR-450a-2-3p hsa-miR-3170 hsa-miR-5010-3p hsa-miR-4277 hsa-miR-95-5p hsa-miR-519d-3p
hsa-miR-4468 hsa-miR-106b-5p hsa-miR-6501-3p hsa-miR-29b-3p hsa-miR-1261 hsa-miR-6753-5p hsa-miR-1-3p hsa-miR-7847-3p hsa-miR-1827 hsa-miR-650 hsa-miR-6818-5p hsa-miR-107 hsa-miR-4791 hsa-miR-7-5p hsa-miR-181c-5p hsa-miR-1911-3p hsa-miR-520g-3p hsa-miR-203a-3p hsa-miR-584-3p hsa-miR-526b-3p hsa-miR-660-3p hsa-miR-93-5p hsa-miR-6768-3p hsa-miR-194-5p hsa-miR-466
hsa-miR-4692 hsa-miR-6749-3p hsa-miR-6880-5p hsa-miR-3611 hsa-miR-103a-3p hsa-miR-627-3p hsa-miR-4722-5p hsa-miR-2113 hsa-miR-206 hsa-miR-4768-3p hsa-miR-873-5p hsa-miR-106a-5p hsa-miR-6792-3p hsa-miR-6769b-5p hsa-miR-6793-3p hsa-miR-3612 hsa-miR-4463 hsa-miR-296-3p hsa-miR-5193 hsa-miR-223-5p hsa-miR-137-3p hsa-miR-5004-3p hsa-miR-520h hsa-miR-6165 hsa-miR-342-5p
hsa-miR-6740-5p hsa-miR-548t-3p hsa-miR-4664-5p hsa-miR-124-3p hsa-miR-199a-5p hsa-miR-26b-5p hsa-miR-4673 hsa-miR-92a-2-5p hsa-miR-3201 hsa-miR-34b-5p hsa-miR-4517
